Organism: Homo sapiens
Source: Human Phenotype Ontology gene annotations

Genes with this phenotype in their diseases (4):
- BNC1 (basonuclin zinc finger protein 1): premature ovarian failure 16 (OMIM:618723, 1/1)
- MEIOB (meiosis specific with OB-fold): premature ovarian failure 23 (OMIM:620686, 4/4)
- NOBOX (NOBOX oogenesis homeobox): premature ovarian failure 5 (OMIM:611548)
- SYCP2L (synaptonemal complex protein 2 like): premature ovarian failure 24 (OMIM:620840, 1/2)

Phenotype: Reduced antral follicle count
A count of antral follicles that is lower than normal for age.
Identifier: HP:0033085
Parent terms: is a Abnormal antral follicle count
